# negative regulation of respiratory burst involved in inflammatory response

Organism: Macaca mulatta
Source: Gene Ontology annotations
Aspect: biological process
Evidence codes: IEA electronic annotation

Any process that decreases the rate, frequency or extent of a phase of elevated metabolic activity, during which oxygen consumption increases made as a defense response ; this leads to the production, by an NADH dependent system, of hydrogen peroxide (H2O2), superoxide anions and hydroxyl radicals.

Genes annotated directly (2):
- GRN (granulin precursor): involved in, IEA
- INS (insulin): involved in, IEA

Identifier: GO:0060266
Parent terms: is a negative regulation of immune effector process; is a negative regulation of innate immune response; is a negative regulation of inflammatory response; is a negative regulation of multicellular organismal process; is a regulation of respiratory burst involved in inflammatory response; is a negative regulation of respiratory burst; is a regulation of cell development
Regulates: negatively regulates respiratory burst involved in inflammatory response
